Organism: Homo sapiens
Source: miEAA, NPInter mature

microRNAs (31):
- hsa-miR-130a-3p
- hsa-miR-130b-3p
- hsa-miR-143-3p
- hsa-miR-216a-3p
- hsa-miR-217-5p
- hsa-miR-301a-3p
- hsa-miR-301b-3p
- hsa-miR-302a-3p
- hsa-miR-302b-3p
- hsa-miR-302d-3p
- hsa-miR-302e
- hsa-miR-331-3p
- hsa-miR-34a-3p
- hsa-miR-34c-5p
- hsa-miR-3666
- hsa-miR-3681-3p
- hsa-miR-372-3p
- hsa-miR-373-3p
- hsa-miR-377-3p
- hsa-miR-423-5p
- hsa-miR-4295
- hsa-miR-449a
- hsa-miR-449b-3p
- hsa-miR-454-3p
- hsa-miR-520a-5p
- hsa-miR-520b-3p
- hsa-miR-520c-3p
- hsa-miR-520d-5p
- hsa-miR-520e-3p
- hsa-miR-532-3p
- hsa-miR-6088

microRNA set: RP11-580I16.2
